Phenotype: short photoreceptor outer segment
Species: Mus musculus
Database: Mouse Genome Informatics, Mammalian Phenotype annotations of single-gene genotypes
Description: decreased length of the photoreceptor region that is rich in the visual pigment rhodopsin
Identifier: MP:0008587
Synonyms: decreased photoreceptor outer segment length
Parent terms: is a abnormal photoreceptor outer segment size
Child terms with annotated genes: short retina cone cell outer segment (8); short retina rod cell outer segment (13)

Genes whose perturbation gives this phenotype (63):
- Slc7a14 (solute carrier family 7 (cationic amino acid transporter, y+ system), member 14): Slc7a14<em1Jin>/Slc7a14<em1Jin> PMID:35394837
- Guca1a (guanylate cyclase activator 1a (retina)): Guca1a<tm1.1Hunt>/Guca1a<+> PMID:21464903; Guca1a<tm1.1Hunt>/Guca1a<tm1.1Hunt> PMID:21464903
- Oat (ornithine aminotransferase): Oat<tm1Dva>/Oat<tm1Dva> PMID:7550347; Oat<rhg>/Oat<rhg> PMID:25264521; Oat<rhg>/Oat<tm1Dva> PMID:25264521
- Mtnr1a (melatonin receptor 1A): Mtnr1a<tm1Rep>/Mtnr1a<tm1Rep> PMID:19706469
- Ush2a (usherin): Ush2a<tm1Tili>/Ush2a<tm1Tili> PMID:17360538
- Atp8a2 (ATPase, aminophospholipid transporter-like, class I, type 8A, member 2): Atp8a2<wl-vmd>/Atp8a2<wl-vmd> PMID:28839191; Atp8a2<tm1Rsmy>/Atp8a2<tm1Rsmy> PMID:24413176; Atp8a2<wl>/Atp8a2<wl> PMID:24413176
- Fam151b (family with sequence similarity 151, member B): Fam151b<tm1b(EUCOMM)Hmgu>/Fam151b<tm1b(EUCOMM)Hmgu> PMID:31949211
- Rho (rhodopsin): Rho<tm1Jlem>/Rho<+> PMID:9892703; Rho<tm1Phm>/Rho<+> PMID:9020854; Rho<tm1Phm>/Rho<tm1Phm> PMID:9020854; 2 more
- Chm (CHM Rab escort protein): Chm<tm1.2Seab>/Chm<+> PMID:16410831
- Kcnv2 (potassium channel, subfamily V, member 2): Kcnv2<tm1.2(KOMP)Wtsi>/Kcnv2<tm1.2(KOMP)Wtsi> PMID:30820446
- Mfsd2a (MFSD2 lysolipid transporter A, lysophospholipid): Mfsd2a<tm1Dls>/Mfsd2a<tm1Dls> PMID:27008858
- C1qtnf5 (C1q and tumor necrosis factor related protein 5): C1qtnf5<tm1.1Itl>/C1qtnf5<+> PMID:21349921
- Msi1 (musashi RNA-binding protein 1): Msi1<tm1Okn>/Msi1<tm1Okn> PMID:18662689
- Pcare (photoreceptor cilium actin regulator): Pcare<tm1Kpal>/Pcare<tm1Kpal> PMID:25616964
- Prph2 (peripherin 2): Prph2<tm1Nmc>/Prph2<+> PMID:11978760; Prph2<Nmf193>/Prph2<+> PMID:18763016; Prph2<tm1.1Itl>/Prph2<+> PMID:25001182; 4 more
- Rp1l1 (retinitis pigmentosa 1 homolog like 1): Rp1l1<tm1Jnz>/Rp1l1<tm1Jnz> PMID:19657028
- Rp1 (retinitis pigmentosa 1 (human)): Rp1<tvrm64>/Rp1<tvrm64> PMID:21052544; Rp1<m1Jdun>/Rp1<m1Jdun> PMID:25088982
- nr (nervous): nr/nr PMID:1196386
- Irs2 (insulin receptor substrate 2): Irs2<tm1Mfw>/Irs2<tm1Mfw> PMID:15689562
- Rom1 (rod outer segment membrane protein 1): Rom1<Rgsc1156>/Rom1<+> PMID:20300562; Rom1<Rgsc1156>/Rom1<Rgsc1156> PMID:20300562
- Cfap418 (cilia and flagella associated protein 418): Cfap418<em3Jyang>/Cfap418<em3Jyang> PMID:29440555
- Ppargc1a (peroxisome proliferative activated receptor, gamma, coactivator 1 alpha): Ppargc1a<tm1Brsp>/Ppargc1a<+> PMID:29925537
- Fscn2 (fascin actin-bundling protein 2): Fscn2<tm1Sykk>/Fscn2<tm1Sykk> PMID:16043865; Fscn2<tm1Sykk>/Fscn2<+> PMID:16043865; Fscn2<tm2Sykk>/Fscn2<tm2Sykk> PMID:16043865; 1 more
- Cep290 (centrosomal protein 290): Cep290<rd16>/Cep290<rd16> PMID:21245082
- Crb1 (crumbs family member 1, photoreceptor morphogenesis associated): Crb1<rd8>/Crb1<rd8> PMID:12915475
- Agpat3 (1-acylglycerol-3-phosphate O-acyltransferase 3): Agpat3<tm1a(EUCOMM)Wtsi>/Agpat3<tm1a(EUCOMM)Wtsi> PMID:28578316
- Rpe65 (retinal pigment epithelium 65): Rpe65<tm1Tmr>/Rpe65<tm1Tmr> PMID:17933883; Rpe65<tm1Lrcb>/Rpe65<tm1Lrcb> PMID:17933883; Rpe65<tvrm148>/Rpe65<tvrm148> PMID:21052544; 1 more
- Lrat (lecithin-retinol acyltransferase (phosphatidylcholine-retinol-O-acyltransferase)): Lrat<tm1Kpal>/Lrat<tm1Kpal> PMID:18296659; Lrat<tm1.1Bok>/Lrat<tm1.1Bok> PMID:18055784
- Whrn (whirlin): Whrn<tm1Tili>/Whrn<tm1Tili> PMID:20502675
- Cln8 (CLN8 transmembrane ER and ERGIC protein): Cln8<mnd>/Cln8<mnd> PMID:8282051
- Lztfl1 (leucine zipper transcription factor-like 1): Lztfl1<tm1e(KOMP)Wtsi>/Lztfl1<tm1e(KOMP)Wtsi> PMID:26216965
- Nrl (neural retina leucine zipper gene): Nrl<tm1.1(Thrb)Df>/Nrl<tm1.1(Thrb)Df> PMID:21813673
- Gngt1 (guanine nucleotide binding protein (G protein), gamma transducing activity polypeptide 1): Gngt1<tm1Dgen>/Gngt1<tm1Dgen> PMID:18367617
- Nxnl2 (nucleoredoxin-like 2): Nxnl2<tm1.2Tlev>/Nxnl2<tm1.2Tlev> PMID:22343139
- Nphp4 (nephronophthisis 4 (juvenile) homolog (human)): Nphp4<nmf192>/Nphp4<nmf192> PMID:21078623
- Syne2 (spectrin repeat containing, nuclear envelope 2): Syne2<cpfl8>/Syne2<cpfl8> PMID:26066746
- Tulp1 (TUB like protein 1): Tulp1<tm1Pjn>/Tulp1<tm1Pjn> PMID:10607826
- Arsg (arylsulfatase G): Arsg<tm1Tdi>/Arsg<tm1Tdi> PMID:26975023
- Rab28 (RAB28, member RAS oncogene family): Rab28<tm1d(EUCOMM)Hmgu>/Rab28<tm1d(EUCOMM)Hmgu> PMID:30228185; Rab28<tm1d(EUCOMM)Wtsi>/Rab28<tm1d(EUCOMM)Wtsi> PMID:30228185
- Atp1b2 (ATPase, Na+/K+ transporting, beta 2 polypeptide): Atp1b2<tm1Msch>/Atp1b2<tm1Msch> PMID:7525597; Atp1b2<tm1(Atp1b1)Mtg>/Atp1b2<tm1(Atp1b1)Mtg> PMID:9801359
- Lca5 (Leber congenital amaurosis 5 (human)): Lca5<Gt(AG0283)Wtsi>/Lca5<Gt(AG0283)Wtsi> PMID:21606596
- Pde6a (phosphodiesterase 6A, cGMP-specific, rod, alpha): Pde6a<nmf282>/Pde6a<nmf282> PMID:18849587; Pde6a<nmf363>/Pde6a<nmf363> PMID:18849587; Pde6a<nmf282>/Pde6a<nmf363> PMID:18849587
- Rs1 (retinoschisis (X-linked, juvenile) 1 (human)): Rs1<tm1Sie>/Y PMID:17652759
- Pfdn5 (prefoldin 5): Pfdn5<nmf5a>/Pfdn5<nmf5a> PMID:20956523
- Ptpn6 (protein tyrosine phosphatase, non-receptor type 6): Ptpn6<me-v>/Ptpn6<me-v> PMID:16505059
- Cx3cr1 (C-X3-C motif chemokine receptor 1): Cx3cr1<tm1Litt>/Cx3cr1<tm1Litt> PMID:29669747
- Atxn7 (ataxin 7): Atxn7<tm1Hzo>/Atxn7<+> PMID:12575948
- Sdccag8 (serologically defined colon cancer antigen 8): Sdccag8<em1Lji>/Sdccag8<em1Lji> PMID:35503560; Sdccag8<em2Lji>/Sdccag8<em2Lji> PMID:35503560
- Mef2d (myocyte enhancer factor 2D): Mef2d<tm1.2Tfur>/Mef2d<tm1.2Tfur> PMID:25757744
- Stra6 (stimulated by retinoic acid gene 6): Stra6<tm1Nbg>/Stra6<tm1Nbg> PMID:22467576; Stra6<tm1.1Jvli>/Stra6<tm1.1Jvli> PMID:24852372
- Saxo6 (stabilizer of axonemal microtubules 6): Mdm1<m1J>/Mdm1<m1J> PMID:18805803
- Cep78 (centrosomal protein 78): Cep78<em2Gpt>/Cep78<em2Gpt> PMID:36206347
- Kcnb1 (potassium voltage gated channel, Shab-related subfamily, member 1): Kcnb1<tm1Dgen>/Kcnb1<tm1Dgen> PMID:30820446
- Naglu (alpha-N-acetylglucosaminidase (Sanfilippo disease IIIB)): Naglu<tm1Efn>/Naglu<tm1Efn> PMID:17712420
- Lamb2 (laminin, beta 2): Lamb2<tm1Jrs>/Lamb2<tm1Jrs> PMID:10531444
- Rbp3 (retinol binding protein 3, interstitial): Rbp3<tm1Gil>/Rbp3<tm1Gil> PMID:9614228
- Slc4a7 (solute carrier family 4, sodium bicarbonate cotransporter, member 7): Slc4a7<tm1Krtz>/Slc4a7<tm1Krtz> PMID:12808454
- Bsg (basigin): Bsg<tm1Tmu>/Bsg<tm1Tmu> PMID:10967074
- Rbp4 (retinol binding protein 4, plasma): Rbp4<tm2Zhel>/Rbp4<tm2Zhel> PMID:26974396
- Asrgl1 (asparaginase like 1): Asrgl1<em1Xjz>/Asrgl1<em1Xjz> PMID:35118070
- Prom1 (prominin 1): Prom1<tm1.1(DTA)Toko>/Prom1<tm1.1(DTA)Toko> PMID:25414197
- Rpgr (retinitis pigmentosa GTPase regulator): Rpgr<tm1Tili>/Rpgr<tm1Tili> PMID:10725384
- Nr2e3 (nuclear receptor subfamily 2, group E, member 3): Nr2e3<rd7>/Nr2e3<rd7> PMID:18763016

Further genes annotated to more specific terms (13):
Cngb3, Grk1, Cabp4, Crx, Rdh12, Pde6d, Elovl4, Mirc40, Gnat1, Cngb1, Cyp4v3, Chd7, Slc24a1
